Organism: Homo sapiens
Source: Harmonizome dataset HMDB Metabolites of Enzymes
Set type: metabolite
Association: protein-metabolite associations by manual literature curation
Measurement: association by literature curation

Genes (34):
- APOA1 (apolipoprotein A1)
- APOA4 (apolipoprotein A4)
- APOA5 (apolipoprotein A5)
- APOB (apolipoprotein B)
- APOC3 (apolipoprotein C3)
- APOE (apolipoprotein E)
- CD36 (CD36 molecule (CD36 blood group))
- CEL (carboxyl ester lipase)
- CES1 (carboxylesterase 1)
- CETP (cholesteryl ester transfer protein)
- CPT1A (carnitine palmitoyltransferase 1A)
- CPT1B (carnitine palmitoyltransferase 1B)
- CPT2 (carnitine palmitoyltransferase 2)
- DGAT1 (diacylglycerol O-acyltransferase 1)
- DGAT2 (diacylglycerol O-acyltransferase 2)
- LIPA (lipase A, lysosomal acid type)
- LIPC (lipase C, hepatic type)
- LIPE (lipase E, hormone sensitive type)
- LIPF (lipase F, gastric type)
- LIPG (lipase G, endothelial type)
- LPL (lipoprotein lipase)
- MGLL (monoglyceride lipase)
- MOGAT1 (monoacylglycerol O-acyltransferase 1)
- MOGAT2 (monoacylglycerol O-acyltransferase 2)
- MOGAT3 (monoacylglycerol O-acyltransferase 3)
- MTTP (microsomal triglyceride transfer protein)
- P4HB (prolyl 4-hydroxylase subunit beta)
- PLB1 (phospholipase B1)
- PNLIP (pancreatic lipase)
- PNLIPRP1 (pancreatic lipase related protein 1)
- PNLIPRP2 (pancreatic lipase related protein 2 (gene/pseudogene))
- PNPLA3 (patatin like domain 3, 1-acylglycerol-3-phosphate O-acyltransferase)
- PNPLA4 (patatin like domain 4, phospholipase and triacylglycerol lipase)
- SLC27A1 (solute carrier family 27 member 1)

Set: TG(20:4(5Z,8Z,11Z,14Z)/22:2(13Z,16Z)/22:5(4Z,7Z,10Z,13Z,16Z))
Link: http://www.hmdb.ca/metabolites/HMDB54235
